Parkinson's disease 19A
Xenopus laevis, Alliance of Genome Resources disease annotations

An early-onset Parkinson's diseas that has material basis in homozygous mutation in the DNAJC6 gene on chromosome 1p31.

Identifier: DOID:0060891
Synonyms: juvenile onset Parkinson's disease 19A; juvenile onset Parkinson disease 19A; PARK19A; Parkinson's disease 19, juvenile-onset; Parkinson disease 19, juvenile-onset
Parent terms: is a autosomal recessive disease; is a early-onset Parkinson's disease
Evidence codes: IEA electronic annotation

Associated genes (2):
- dnajc6.L (DnaJ heat shock protein family (Hsp40) member C6 L homeolog): implicated via orthology, IEA based on DNAJC6 (Hsa)
- dnajc6.S (DnaJ heat shock protein family (Hsp40) member C6 S homeolog): implicated via orthology, IEA based on DNAJC6 (Hsa)
